microRNA set: GO0006183 gtp biosynthetic process
Species: Homo sapiens
Database: miEAA, miRWalk GO mature

microRNAs (24):
- hsa-let-7a-5p
- hsa-let-7b-5p
- hsa-let-7c-5p
- hsa-let-7e-5p
- hsa-miR-1229-3p
- hsa-miR-124-3p
- hsa-miR-125a-5p
- hsa-miR-125b-5p
- hsa-miR-148b-3p
- hsa-miR-155-5p
- hsa-miR-193b-3p
- hsa-miR-197-3p
- hsa-miR-21-5p
- hsa-miR-221-3p
- hsa-miR-26b-5p
- hsa-miR-27a-3p
- hsa-miR-3176
- hsa-miR-324-5p
- hsa-miR-378a-3p
- hsa-miR-423-5p
- hsa-miR-450b-5p
- hsa-miR-484
- hsa-miR-769-3p
- hsa-miR-98-5p
